LYZL6 (Homo sapiens): relations recorded in curated interaction databases

LYZL6 interacts with ATP12A (BioGRID) [PMID 33961781]; ATP1A3 (BioGRID) [PMID 33961781]; CD151 (BioGRID) [PMID 33961781]; CEMIP2 (BioGRID) [PMID 33961781]; CHPF2 (BioGRID) [PMID 33961781]; CLGN (BioGRID) [PMID 33961781]; COA7 (BioGRID) [PMID 33961781]; COL6A1 (BioGRID) [PMID 33961781]; CTSF (BioGRID) [PMID 33961781]; DCAF6 (BioGRID) [PMID 33961781]; EOGT (BioGRID) [PMID 33961781]; FKBP14 (BioGRID) [PMID 33961781]; HKDC1 (BioGRID) [PMID 33961781]; IDUA (BioGRID) [PMID 33961781]; LMF1 (BioGRID) [PMID 33961781]; MGST1 (BioGRID) [PMID 33961781]; PLXNA2 (BioGRID) [PMID 33961781]; POGLUT1 (BioGRID) [PMID 33961781]; POGLUT2 (BioGRID) [PMID 33961781]; SEMA3B (BioGRID) [PMID 33961781]; SEMG1 (BioGRID) [PMID 33961781]; SEMG2 (BioGRID) [PMID 33961781]; SLC16A10 (BioGRID) [PMID 33961781]; SLC25A30 (BioGRID) [PMID 33961781]; TIMM13 (BioGRID) [PMID 33961781].
LYZL6 interacts with TIMM8A (BioGRID) [PMID 33961781]; TIMM8B (BioGRID) [PMID 33961781]; TMEM132A (BioGRID) [PMID 33961781]; TUBB8 (BioGRID) [PMID 33961781]; TYW3 (BioGRID) [PMID 33961781]; VSIG8 (BioGRID) [PMID 33961781].